# G protein-coupled serotonin receptor binding

Organism: Homo sapiens
Source: Gene Ontology annotations
Aspect: molecular function
Evidence codes: IBA biological aspect of ancestor

Binding to a metabotropic serotonin receptor.

Genes annotated directly (1):
- GNAI1 (G protein subunit alpha i1): enables, IBA

Identifier: GO:0031821
Synonyms: G-protein coupled serotonin receptor binding; metabotropic 5-hydroxytryptamine receptor binding; metabotropic serotonin receptor binding
Parent terms: is a G protein-coupled receptor binding
